GOBP_REGULATION_OF_DNA_RECOMBINATION
Homo sapiens, MSigDB 2026.2.Hs, GO biological process

regulation of DNA recombination

Exact source: GO:0000018

Members (126):
ABL1, ACTB, ACTL6A, ACTR2, ANKLE1, ARID2, ATM, BLM, BRD8, C1QBP, CGAS, CHEK1, CLCF1, CREBBP, CSNK2A1, DMAP1, EP400, EPC1, EPC2, ERCC6, FANCB, FBH1, FIGNL1, FIRRM, FUS,
H1-0, H1-1, H1-10, H1-2, H1-3, H1-4, H1-5, H1-6, H1-7, H1-8, H1-9P, HDGFL2, HELB, HELQ, HMCES, IL10, IL4, IL7R, ING3, KAT5, KDM1A, KHDC3L, KLHL15, KMT5A, KMT5B,
KMT5C, KPNA1, KPNA2, MAD2L2, MAGEF1, MBTD1, MEAF6, MLH1, MORF4L1, MORF4L2, MRE11, MRGBP, MRNIP, MSH2, MSH3, MSH6, NBN, OOEP, PARP1, PARP3, PARPBP, PAXIP1, PELI1, PIAS4, PLK1,
PMS2, POLQ, PPP4C, PPP4R2, PRDM9, PRMT1, RAD50, RAD51, RAD51AP1, RADX, REDIC1, RIF1, RNF126, RNF8, RPA2, RTEL1, RUVBL1, RUVBL2, SENP3, SETD2, SHLD1, SHLD2, SHLD3, SIRT6, SKP2,
SLC15A4, SMARCAD1, SMCHD1, SPIDR, SUPT6H, TERF2, TERF2IP, TEX15, TFRC, TGFB1, TIMELESS, TNFSF13, TNFSF4, TP53BP1, TRRAP, UBQLN4, UCHL3, USP51, VPS72, WAS, WDR48, WRAP53, YEATS4, ZCWPW1, ZNF365,
ZSCAN4
